Gene set: PMC7772531-mmc1.xlsx-DOWN GBM - UP ACBRI371-Pertussis
Species: Homo sapiens
Database: Enrichr library Rummagene signatures
Study: PMC7772531
Set type: gene sets mined from supplementary tables of open-access papers
Resource: https://rummagene.com/

Labelled up (11):
- CD14 (CD14 molecule)
- CXCL6 (C-X-C motif chemokine ligand 6)
- IRF8 (interferon regulatory factor 8)
- ITGB2 (integrin subunit beta 2)
- C1QB (complement C1q B chain)
- PYCARD (PYD and CARD domain containing)
- TLR4 (toll like receptor 4)
- C1QA (complement C1q A chain)
- C1QC (complement C1q C chain)
- CXCL5 (C-X-C motif chemokine ligand 5)
- MAPK13 (mitogen-activated protein kinase 13)
